DLCT6b_111, allen brain
Homo sapiens, Human Reference Atlas ASCT+B tables

Located in: hippocampal gyrus (formation)
Organ: allen brain
References: Siletti, Kimberly et al. 2022. "Transcriptomic diversity of cell types across the adult human brain." bioRxiv. https://doi.org/10.1101/2022.10.12.511898; https://doi.org/10.1101/2022.10.12.511898

Gene markers (4):
TMEM233, SULF1, GABRQ, FBXL21P
